microRNA set: positive regulation of the force of heart contraction by chemical signal (GO:0003099)
Species: Homo sapiens
Database: miEAA, GO Annotations indirect mature

microRNAs (21):
hsa-miR-1281, hsa-miR-26b-5p, hsa-miR-3183, hsa-miR-3190-5p, hsa-miR-4279, hsa-miR-4701-5p, hsa-miR-4723-3p, hsa-miR-4768-5p, hsa-miR-5193, hsa-miR-588, hsa-miR-660-3p, hsa-miR-6740-3p, hsa-miR-6769b-3p, hsa-miR-6779-3p, hsa-miR-6833-3p, hsa-miR-6845-3p, hsa-miR-6873-3p, hsa-miR-6880-3p, hsa-miR-6886-3p, hsa-miR-7111-3p, hsa-miR-942-5p
